# dystonia 22, juvenile-onset

Organism: Caenorhabditis elegans
Source: Alliance of Genome Resources disease annotations
Evidence codes: IEA electronic annotation

A dystonia characterized by progressive, generalized dystonia associated with cognitive decline and cerebellar atrophy on brain imaging that has material basis in homozygous loss-of-function mutation in the TSPOAP1 gene (610764) on chromosome 17q22.

Associated genes (1):
- rimb-1 (Variant SH3 domain protein): implicated via orthology, IEA based on TSPOAP1 (Hsa)

Identifier: DOID:0060966
Synonyms: DYT22JO
Parent terms: is a autosomal recessive disease; is a dystonia
